# PMC5994774 F2

Organism: Homo sapiens
Source: Enrichr library PFOCR Pathways 2023
Set type: genes read from a pathway figure of a published paper
Resource: https://pfocr.wikipathways.org/

Genes (9):
DEPTOR MLST8 MTOR PDK1 PTEN RHEB RICTOR TSC1 TSC2

Study: PMC5994774
